Organism: Mus musculus
Source: MSigDB 2026.2.Mm, Mammalian Phenotype Ontology

Members (35):
- Axin1 (axin 1)
- Brca1 (breast cancer 1, early onset)
- Brwd3 (bromodomain and WD repeat domain containing 3)
- Coq6 (coenzyme Q6 monooxygenase)
- Csnk2a1 (casein kinase 2, alpha 1 polypeptide)
- Dact1 (dishevelled-binding antagonist of beta-catenin 1)
- Det1 (DET1 partner of COP1 E3 ubiquitin ligase)
- Dnaaf2 (dynein, axonemal assembly factor 2)
- Emsy (EMSY, BRCA2-interacting transcriptional repressor)
- Glmn (glomulin, FKBP associated protein)
- Ints15 (integrator complex subunit 15)
- Ipo9 (importin 9)
- Isyna1 (myo-inositol 1-phosphate synthase A1)
- Lipt2 (lipoyl(octanoyl) transferase 2 (putative))
- Lrp6 (low density lipoprotein receptor-related protein 6)
- Med11 (mediator complex subunit 11)
- Msgn1 (mesogenin 1)
- Mthfd1 (methylenetetrahydrofolate dehydrogenase (NADP+ dependent), methenyltetrahydrofolate cyclohydrolase, formyltetrahydrofolate synthase)
- Ndufb5 (NADH:ubiquinone oxidoreductase subunit B5)
- Nr6a1 (nuclear receptor subfamily 6, group A, member 1)
- Palb2 (partner and localizer of BRCA2)
- Pigq (phosphatidylinositol glycan anchor biosynthesis, class Q)
- Ppp1r35 (protein phosphatase 1, regulatory subunit 35)
- Ror2 (receptor tyrosine kinase-like orphan receptor 2)
- Sass6 (SAS-6 centriolar assembly protein)
- Setd5 (SET domain containing 5)
- Slc30a9 (solute carrier family 30 (zinc transporter), member 9)
- Srd5a3 (steroid 5 alpha-reductase 3)
- T (brachyury, T-box transcription factor T)
- Tbx6 (T-box 6)
- Tmed2 (transmembrane p24 trafficking protein 2)
- Trp63 (transformation related protein 63)
- Uqcc3 (ubiquinol-cytochrome c reductase complex assembly factor 3)
- Wls (wntless WNT ligand secretion mediator)
- Wnt3a (WNT family member 3A)

Gene set: MP_ABNORMAL_TAIL_BUD_MORPHOLOGY
anomalous formation of the primordial region of the embryo that arises to form the tail of the adult; appears approximately ten days following conception as a short stump, and then initiates elongation and thinning in normal development
Exact source: MP:0002861
